Tetraphocomelia
Homo sapiens, Human Phenotype Ontology gene annotations

Phocomelia involving all four extremities.

Identifier: HP:0030721
Parent terms: is a Phocomelia

Genes with this phenotype in their diseases (2):
- ESCO2 (establishment of sister chromatid cohesion N-acetyltransferase 2): Roberts-SC phocomelia syndrome (OMIM:268300)
- LBR (lamin B receptor): Greenberg dysplasia (OMIM:215140, 1/1)
